# VDR 23849224 CHIPSEQ CD4 HUMAN

Organism: Homo sapiens
Source: ChEA3, literature ChIP-seq library
Content: genes bound by the factor in one published ChIP-seq study

Putative targets (2059):
NDUFB5, RPS26, CPSF1, SEMA4B, GAR1, SIKE1, PSEN1, COMTD1, SMNDC1, PABIR1, H3C3, ERCC5, UBE2J2, ZNF397, TMED1, HAUS2, CDK10, MED29, H2AC21, PSD4, MAEA, AP3B1, AASDHPPT, DNAJA1, PPTC7,
FAM117B, PREB, BPNT1, UQCRC2, PTEN, CNPY4, FLT3LG, RBM8A, H2AC15, SFPQ, RPS6KB2, RAD9B, ITGAL, WDR75, VPS13D, GLIPR1, ZNF586, SERTAD1, KDM3B, DLGAP1-AS1, CALU, SLC35B2, MRPL53, RNF7, ACP2,
TMEM192, NDUFS7, CIPC, PGK1, PRAF2, RGPD8, PLK4, FAM53C, TIPARP, S100A13, DDX1, BTG1, H3C10, ODC1, CISD2, SARNP, MIPEP, RGS14, NACA, SPATA24, TMED10, DNAJC2, COPS2, NDUFAB1, ZC3H11A,
CAB39L, FAM76B, ACBD4, LAMP1, MAT2A, RNF139, KIFC1, TFRC, SNX1, IL21R, JMJD8, MATCAP2, NPM1, DDX28, SREBF2, DMAP1, RAB6A, IWS1, KLHL20, ACOX3, EIF4EBP3, PPP1R15A, TM2D1, PRDM10, PRKAG1,
FASTKD4, OSTC, COIL, UTP23, EIF4G2, RBSN, TNFRSF10A, POLR1F, CDC45, ZNF546, CLIP4, WDR73, ING1, TBL2, SNRNP70, TBC1D3, C2CD5, ADAM17, TSLIG3B, SNRPB2, MYH9, DNM1L, RAD51, SMCHD1, TSPOAP1,
TTC32, HBS1L, HSCB, DAPP1, SPCS3, MFAP1, CAPRIN1, AFG2B, PMVK, LANCL1, H2BC7, KLHL28, CFAP70, HMGB2, SENP2, RNU4ATAC, ZBED8L, MTERF4, RPL27, DUX4, COX16, TIMM22, AAGAB, PTDSS1, GCA,
MTIF3, BDH2, VIPAS39, DET1, NEDD8, DDIT3, ATG16L1, KDM5C, CRIP1, PTCD3, RPL29, FBXO22, SLFN11, PAFAH2, PEX3, CLTC, USPL1, WDFY2, CRELD1, EXOSC9, TRUB1, BET1, H2AC20, H2BC17, ENPP2,
SIRT1, SLC2A3, RANBP1, ISY1, PNPLA8, EIF2S2, CCDC138, SYF2, NAGPA, INO80C, EXOC8, AUP1, DDX41, SNX8, TMEM223, AP1S2, TRPM7, MYL12A, GTF2H3, WBP1, ANAPC2, BCS1L, PPCDC, RAD17, DNAJC21,
USO1, THOC3, ZNF554, RPL39L, SGF29, ARMC1, VPS13B, ILK, RGL2, MEA1, UBE2L3, PEX7, RPRD2, AKAP8, RPL37A, WDR55, HAT1, STAM2, MED1, ELP3, MED25, ICE1, CWC25, IFRD2, PSMD6,
USP21, MED30, PNN, WDR4, TMA7, SPRYD4, YLPM1, FBXO31, SLC35F5, H4C6, GPD1L, CHMP1B, ADSS2, SERINC3, SFT2D3, PGAP3, NDRG1, GALK2, DBI, AP2A2, IFT122, TRAPPC4, DHRS1, TET2, WDR43,
ANAPC7, ZNF555, TRDMT1, DCAF10, TSPYL4, TRMT1, PCF11, PDCD2, XAB2, TXNDC11, LBH, PIM3, H2BC8, MBTPS2, TUFM, POLR1HASP, WARS2, RPL3, RABL2B, B9D1, CRY1, LRRC23, IREB2, FGF9, ABHD17A,
KIF13B, LDLR, AP2B1, CABYR, PRR19, AFF4, RPS27A, BAG4, RBM25, CDC123, SNRPF, TMEM222, ASCC3, EFR3A, ANKRD39, NDUFA6, WTAP, IRS2, SF3A3, PIBF1, NECAP1, POLR3E, PCGF1, SERP1, DERL1,
WDR81, CHCHD5, SLC25A40, ISG20, ANKRD46, TVP23B, CRBN, CD6, DYNLT1, CHMP5, RRAGA, PRPSAP1, FBXO32, ING3, ATF2, SNORD12C, ADAT2, CDK13, HNRNPA1L2, CCAR2, HNRNPH1, PPARD, HEMK2, SRPRA, H4C11,
FASTK, RTN3, ICE2, SNORA56, ATXN3, MYCBP2, ATP7A, PSPC1, RPS15, SNRPB, NAA60, PRMT3, PGAP2, ZNF24, PPM1G, ZNF460, VTI1B, LSM4, MED16, LMAN2, SYCE2, ABCB8, TMEM41A, CEP95, GPR108,
PIGG, SH2B1, AFF1, YWHAE, AFTPH, SPAG5, ZNF260, DMAC2, DNAH7, SLC68A1, DSTYK, TRIP13, RSAD1, YTHDF2, THAP9, POLR1H, MEX3C, NPRL2, PSMB10, TRNAU1AP, RNF123, DNAJC16, PRPF18, ZNF784, RBM12B,
PFN1, DDX50, TMEM18, NUF2, NOL12, MAU2, DPH1, ZNF527, RPL26, MIR1281, RBM34, COMMD6, NCOA4, ZMPSTE24, GRK2, MAGOHB, CD69, SDF2, NOP53, JOSD1, RRM2B, HMGA1, TLE3, RPS3A, H2AC18,
DTWD1, ECH1, NME1, BECN1, FNTB, MED11, PARP10, POLR2J, ARL6IP5, ZNF251, MCM9, NUP42, RAF1, CDK5, RPS23, ZNF350, PSMD1, MFSD6, HYCC1, DCAF7, NSUN5P2, RAB8A, SFXN3, GATB, EIF1B,
POU2F1, WASHC2C, HERC5, NUP133, TCERG1, COQ9, NOL8, EXT1, TBC1D25, CENPA, PDS5A, PPIL4, USP19, VMA22, KCTD2, RPS27, SRD5A3, VPS52, PCBP2, KPNA6, EMC4, FBXL3, FAM66B, NDEL1, H4C12,
ZFAT, GRWD1, CDV3, PSMB4, ZNF345, IL2RG, METTL3, ATG5, DNPEP, ATOSA, NOLC1, DNAJB1, AUH, INTS12, PTGER4, ZNF517, OTUD6B, MRPS25, RELCH, SRP9, VPS4B, GNB2, H2AJ, GLOD4, NKIRAS2,
TMEM175, S100PBP, FBXL9P, ZNF184, TMCO1, TMEM101, STX16, CIAO3, RAD1, PCMTD1, TNPO2, CASP6, RLF, BRWD3, NDUFA13, KARS1, AURKAIP1, KANSL3, CLK3, SYMPK, UCHL5, TBCB, CCDC124, ACTR10, GABPB2,
ATRX, REXO1L2P, SIRT5, H4C4, TACC3, EXOSC5, XRN1, LUC7L3, DDRGK1, BRIX1, ZNF26, ZNF473, TTC5, COQ2, SNHG5, CAB39, SDCBP, ABCA5, TNIP2, RPL24, TECPR2, MIR1538, COX7A2, CNOT6L, EPC1,
ATF1, TUBA1A, H2BC11, MMACHC, TSLIG1, GCOM1, BCL7B, FANCD2, SNUPN, PAN3, ZNF141, RPL38, NSUN3, CDK17, PGBD4, DUSP2, MRPL34, SCYL3, GSTO2, SNORD52, TSHZ1, ZNF846, TSEN34, MRPL51, UBE2W,
BLOC1S4, PRDM8, SF3B3, GABPB1, JUN, RPL10A, TMEM106B, TMEM140, COPS5, DNAJB9, MDM4, PIGU, VPS4A, ZSCAN16, ACYP2, NEURL4, SH2B3, DDX20, MRPS33, STXBP4, POLR3B, SYT11, BRMS1L, EFCAB7, DRG1,
SNX11, HIGD2A, MTAP, VCPIP1, PRCC, PHLPP1, MDC1, DPYSL2, RAC2, VTA1, RNF138, SCML4, CRKL, ZNF614, RNF6, IFT20, PFAS, PSMD8, SUB1, RPL13A, ZNF616, SRSF3, ZNF134, GIMAP5, TAF2,
MIR92B, RBMX, ARL6IP6, ZNF839, PEX11B, CLEC2B, NFX1, ARPC2, SNHG8, RPP40, PIGM, RBL2, GPR19, PIGV, INTS10, WASF2, ERN1, ATP5F1E, HECA, GGNBP2, SUCLG1, H4C3, EIF3B, ZCCHC4, MIR639,
RPL19, ZNHIT3, UBL7, TOPBP1, PBX4, KRR1, CAND1, CLN3, TLNRD1, SIRT4, RSF1, GDI1, MRPL38, IKBKB, SLAIN2, MPPE1, ALG5, TMPO, LRPAP1, MTFR2, ZNF148, MRFAP1L1, BUD13, UBXN4, ACTR6,
ABCA7, PRRC2C, DDX19A, MDH1, MLH1, MBD2, INO80B, RPL35A, DRG2, HNRNPH3, RBM39, CENPL, BZW2, GADD45B, AP3S1, TIMM10, MLH3, IRAG2, RTCA, PPP1R7, XPNPEP3, CEP192, TBC1D19, CCNA2, LETMD1,
MTDH, IER5, GCC2, COQ8B, COPS4, CSTF3, TRAPPC12, UBE2G1, RPL36, SLC25A53, MRPL40, TRIAP1, ERMN, TNFSF10, ZNF207, CAPZA2, CCT6B, YY1, POLQ, DYNLT4, SEC31A, HSD17B11, PINX1, FBXW9, TTC33,
SEC23IP, MIR663A, RPL23A, NARF, ACTR2, HSPA4, MRPL54, TRAPPC2B, BAG6, CLPTM1, RGL1, ESYT2, DOK2, AHSA1, NELFA, CYCS, ZBBX, KIF1C, HIRIP3, FBXO38, GPR132, JRK, RNASEK, TMEM131, RPL21P28,
HSPA13, IL6R, TCTN3, MKRN2, STOML1, ZNF143, MZT2A, SARAF, ZBTB35, MRPL24, DYNC1LI2, HDAC2, DHX36, ZMYND8, RIF1, ZNF793, ZC3H3, ACO2, TMEM68, JMJD1C, BLTP2, SRP72, ATP6V1H, ANXA2P2, CEP120,
ZBED11, PHYKPL, TOLLIP, THAP2, AARS1, LRRC41, DDX12P, WDR7, WDR54, TFPT, METTL13, PPCS, CCPG1, SART1, COPS3, MED15, TDP1, TSC1, ADD1, POLR2J3, COX7B, RBX1, DVL2, VIM, RTTN,
STOML2, POP5, BCKDHB, TNRC6B, CHD1L, CCDC134, MTIF2, PGM2, SLC66A1, DIAPH1, TAF15, DCAF13, MTX2, LAX1, RPS6, RPL7A, SERBP1, PDE12, RRP15, CYRIB, ANAPC10, NTAQ1, SLC60A2, LYRM4, LINC-PINT,
ACAD11, SERTAD2, EPSTI1, EIF2D, C1GALT1, KCTD5, AGFG1, TMEM102, NUP155, PSMB6, PDE6D, RELL1, SLC25A17, ZNF689, LIMD2, MIR632, HEMK1, SMARCA5, CIRSR, COX5B, TLR6, JUND, ABCD2, FAM133B, GOLGA4,
TBC1D17, AATF, CDK12, CLDND1, USP30, CDC27, DUS2, PCCB, FICD, PIGB, EIF1AD, ASNSD1, DCAF6, MINDY2, UBE3B, ABCA11P, PARL, CLK1, SUPV3L1, MTFP1, TM2D3, AKR1A1, ARPC3, HLA-E, GEMIN6,
NOP58, MRPS14, ANAPC1, WSB1, ZBTB49, SEC61B, DRAP1, ANTXR2, H2BC9, GPR137, DNAJB14, HNRNPA1, IFT172, HERPUD1, TRPC4AP, DPY19L4, NASP, PBXIP1, PPP6C, KHK, TSNAX, SNRPD3, SMARCD2, CKAP2, ACTR3,
PGP, TMEM128, MCM4, PAF1, ST13, CCNL2, LEPROTL1, DESI1, PPP2CA, TMEM184C, RPL26L1, ATR, MBD5, RUVBL1, CD274, RPL5, BSCL2, NHLRC3, TRIP4, HSPA9, POLR2A, H3-3B, MED20, FANCM, RAB1A,
GPAM, NAA15, LIAS, RSL24D1, ACTR8, CDCA3, THYN1, NEDD9, FASTKD2, YJU2, SH3GLB1, TRIM41, TMEM39A, ZFPL1, RPL41, SNX14, BBS1, SLC38A2, CMTR1, ZNF770, TGOLN2, CETN3, PPIH, GOLGA7, LUC7L2,
LIPT1, RSRC1, TBL3, RPLP0, CEP44, RPL13, VPS13A, SRSF11, EIF4B, RPL31, CTDSPL2, NABP1, TXN2, SCAMP2, SLC10A7, TOX4, GNG2, NMT1, SLC20A1, RALGAPA1, SCARNA2, SSU72, ZNF718, EIF3G, PABPC1,
PET117, THAP7, RPS14, PPIL6, RPL37, VTRNA1-1, ZCCHC9, UBE2A, SYTL3, DBIL5P, PFDN2, ACTR5, TAPBP, ALG10B, WDR1, ZC3H6, SLC25A39, MIR150, HPS5, ADSL, RPS5, ATP5ME, EBAG9, DNAJB4, RANGAP1,
ETFDH, ATP6V1D, NFKBIE, MRPL58, TRPV2, PRKAB2, PABIR3, WAC, SLC33A2, FNBP4, RPL36AL, SETD7, EYA3, SMARCC1, RAD51C, VDAC2, SHF, LSM10, EDC4, EP400, PNPO, GARS1, LAP3, NKIRAS1, ARHGAP15,
AMDHD2, ZNF827, ARL17A, CHMP7, APH1A, TMX3, CRADD, NOC3L, PSMD9, LSG1, DPP8, ARPC4, ZNF451, ZNF490, NOSIP, PSMA1, DCP1A, TBPL1, ZNF646, AP3M2, CSDE1, PPIB, LRRC47, GOSR2, HM13,
MRPL35, PAIP2B, HNRNPC, DCTPP1, PNO1, DUSP5P1, MSMO1, PABPC1L, SLC39A8, SREK1IP1, ABLIM1, CWC27, SEPTIN7P2, RXRB, SLC25A45, CCDC47, TYW2, PPM1K, CAMK2D, ZFAND2B, KPNA3, PSMB7, SMPD1, FAM13A, PEMT,
BPGM, HIF1AN, UNC45A, CCDC117, CSPP1, RBM22, SAR1B, WWOX, MFSD11, HNRNPA2B1, ABRAXAS1, SPAG1, ARID5A, RP2, TIGD1, PTMA, PSMA6, KLF12, MRPL13, COPS7B, USP42, UBXN8, RTEL1, NOP2, CIAO2B,
NOP10, RSPH14, ZNF594, MRPL44, RPS19BP1, GK, ADPGK, OXNAD1, ZNF335, SPICE1, SLC39A9, FOXN2, PAK1IP1, CUTA, ICAM2, EIF5A2, ACADSB, CD68, C8G, ZNF271P, VPS37B, CDK5RAP2, PCID2, MIR766, HSPH1,
UQCC1, DOLK, RPS11, NAA35, ZNF791, STAM, PPP1CB, NSL1, SIRT6, RNF125, RFT1, NUP35, DYNLRB2, CSTF2T, CCT4, NLE1, PRKCSH, AP3S2, SNX18, SEL1L, TMEM69, TERC, TOR2A, PYM1, NFKB2,
TAF11, INO80D, MDM2, RBM27, SCAND2P, UBXN2B, CSTF1, HSPA14, SCAND1, AKIRIN2, ZNF585B, PMEPA1, MRTO4, STARD7, NUDT9, ZBED5, UBE2Z, SNX12, CCDC97, URM1, BICDL3P, PAICS, PPP1R11, AP1G1, ALS2,
BBS12, BNIP3L, ABT1, SREBF1, SUPT3H, CALM2, NCLN, RPPH1, DPM3, TLE4, MCFD2, RPL22L1, DGAT1, PLK3, PSMA5, UBE2D4, IPO4, TIMM17B, PELI1, MED28, QTRT2, NAT10, HS1BP3, NDUFA12, PDCD6,
LNPK, SH3BP5L, SPOP, CREM, SPAG7, GTF3C3, ZNF763, ZNF43, YTHDC1, MORC3, EIF2A, SUGT1, PES1, CCT8, KDM7A, NR3C2, GART, DHDDS, RNPS1, PYGO2, CCDC66, TMBIM6, RUNX3, DDTL, POGLUT1,
METTL1, SACM1L, PSMD11, ARAP1, ZNF789, INTS8, NR4A2, PDXDC2P, STAG3, FKBP1A, TAP1, DCLRE1B, MRPL30, TPR, BLOC1S5, ATP9B, PARP3, SUPT5H, TRMT10C, KNL1, TOP3B, TIGD4, ZNF354A, PSMC2, H1-2,
RIBC1, CTCF, KLF3, ZNF568, DEF6, MTMR9, ATG2B, HMOX2, TMEM116, PNISR, SGO2, ESCO1, RABEP1, SLC35H1, COPA, TMEM134, SNAPC2, STRIP1, CEP85, GAS5, LYRM7, SUFU, TSPYL2, NCAPG, NAGK,
DDX47, MED6, MRPS21, NOTCH2, ALKBH3, ELL, TRAM1, PUS7L, MRPS11, ZNF596, AIMP1, CORO7, CDAN1, RBM28, MAPK14, CHPF2, MICU2, DYNC2I2, PHC3, NVL, H1-4, IQCN, STAT1, RPS19, CNIH1,
ATN1, SNORD104, STAT6, MOGS, HERC1, FEM1A, EPN1, ZNF576, ATP6V0D1, KIF22, PSMD5, NSUN6, RPP14, PRMT5, TMED5, CALM3, NPC1, ZNF7, CBY1, RAD23A, RINT1, RNU11, TAF9, RETREG2, ABHD5,
SP2, GPANK1, ATG4B, NDUFAF1, SFSWAP, U2AF2, SLC25A16, GBA1, HMGN4, U2SURP, VPS25, IMMT, VAMP4, KIAA1143, B3GLCT, ELL3, CNOT10, PPP1R8, ZKSCAN4, GABPA, R3HDM1, MED27, ZSCAN12, SMC2, GINS4,
RPS7, NDUFA11, SNX5, ORMDL3, MRPS23, RSBN1, TOMM6, TARS2, KIAA0232, YPEL5, NUP43, CHMP4B, KPTN, TRMT61B, AFG2A, GTF2F1, ZMYM6, ZNF3, GPKOW, CEP290, TANGO6, CDK11A, KDM8, MED23, B4GALT3,
WDR24, NFKBIA, SRRM1, DPH3, TBCC, NIFK, BOLA1, NOL7, KLC4, RNF216, CHAC2, P2RY10, RPF1, REL, IFT57, DCPS, CDC42, ARRDC2, H2BC26, MRPL12, KHNYN, FUS, H2BC15, NOL11, RPIA,
PPIL1, COX6C, BTRC, FOXK2, RLIM, RB1CC1, RPUSD2, NUDT18, METTL16, ZRANB2, TMEM170A, MRPL10, RAB18, SNRPD1, SCP2, EFTUD2, CCNK, EXOC7, CDC73, NARS1, PRR11, PPIF, TMEM67, TSPYL1, YTHDF3,
MCL1, UBQLN1, HLA-B, PIK3R2, HCP5, TRMT11, LMBRD1, WDR97, WDR36, UBR2, ITSN2, TOB2, PSMD13, TARBP2, TMEM169, FBXO8, CKLF, GTF2F2, HADH, ALKBH2, PSMC6, ENDOG, RWDD1, SRSF2, STIM2,
PAQR3, PSMC4, H2AX, SNHG11, KLC2, ARL17B, COMMD7, METAP1, EPRS1, MMADHC, MDP1, SYS1, DDX31, MRPL27, CUL7, THNSL1, H3C1, POC1B, NCAPH2, SNRPE, PSMG1, MAPKBP1, DDX39A, TIA1, TMED7,
UFL1, NEK1, TMEM156, THOC1, HTT, SLC33A1, SF3A1, ZC3H13, ZNF263, TUBB4B, CPEB4, ATP6V1B2, ATP6V1F, RFC2, UBC, RPS6KA5, MRPL52, CUL9, RANBP9, RABGEF1, ARF4, RNF38, ADNP2, ZNF598, CCNT2,
ZKSCAN1, RIPOR2, POLD1, SUPT4H1, SLC25A32, UQCRQ, ZNF75A, ZC3H10, ATF4, SLTM, DNTTIP2, ZNF721, ORC2, AHCYL1, CPEB2, MRPS28, SLC25A44, HEATR5B, ADCK5, STAMBP, PKN2, TMEM71, SYAP1, SSB, AASDH,
CIRBP, CENPU, NRAS, INTS5, FAM167A, TUT1, MED31, TTC14, OTUD3, PSMB5, CLPP, GFOD2, TSN, FARSA, PPP1R15B, MLLT11, ZC3H8, TYW3, NDUFA9, POLR2E, MAP1LC3B, SUMO1, HOOK2, COG2, TMEM168,
GLT8D1, SLC25A46, SLC39A13, RBM42, SH2D2A, NUDCD2, SBDSP1, SNHG6, SP110, TIMM17A, AMZ2, CABIN1, CCNT1, DDX55, CDIPT, RPS20, ACVR1B, OST4, MAPK1IP1L, WDR53, RMND5A, PRDM10-DT, CNEP1R1, CSNK1A1, EVI5L,
FECH, CHAF1B, CHD2, G3BP1, RAPGEF6, UVSSA, SPG11, ZBTB40, TBP, MRPS10, PFDN5, THUMPD1, PPP1R10, CUEDC2, APOBR, ZNF552, CSRP1, ZNG1F, ATP5MG, RMI1, ANKS1A, TINF2, CDCA2, ACAT1, TIMM9,
EIF3F, NOCT, CLEC16A, POLR1C, GMCL1, PSMG2, BNIP1, ANKRD37, NBR1, ALG13, OR1F2P, TRAPPC8, GET3, CDC16, RANBP6, SLC39A10, MAPDA, ESS2, TCP11L2, CLTA, VPS29, SLC7A6, NCKAP1, HSP90AB1, TUBD1,
NFYC, SF3B5, UPF2, VAPA, SEC22C, NFXL1, ACADS, PDK3, SNRNP35, TRIM38, HSPE1, BZW1, CDKN2D, FLCN, DNAI7, POLR3H, NDC1, ZSCAN25, NAF1, RMRP, FAM50B, RBL1, KDM1A, NUDCD1, NRBP1,
PPAN-P2RY11, ANGEL2, CCDC85B, SNRNP27, PIH1D2, ANP32E, RUFY3, DDX60L, TRIM52, PRR14, SPATA2, ADPRS, ZNHIT2, KAT7, FKBP7, EIF4A1, POLG2, SIRT2, SUDS3, RNASEH1, NAP1L1, BBIP1, NMI, DHX40, SCLY,
H2AC6, TOMM20, NDUFB3, CFAP36, SNAPC5, UBB, CKS1B, NR1H2, RBM4, IST1, DRC10, NSUN2, SPTLC1, AAAS, ZWILCH, BCAS2, TNPO3, GFPT1, MRPS18C, TM7SF3, CCDC142, TMX2, NUP107, ZNF644, PFDN6,
TRMT13, MBNL1-AS1, H2AC8, STK11, POP1, SSBP1, KIF18A, DHX8, ZNF569, ATG9A, HNRNPUL1, KDM1B, ZNF687, USP36, RPL23, CSNK1D, MUS81, IFT56, DUSP1, HCN3, ARL8B, XKR9, LTN1, ATL2, SLC25A3,
MTRF1, HADHB, PPWD1, SRSF5, SNRPG, NOC4L, ERGIC2, MAX, TOMM70, THAP8, MAP2K1, UBAC2, NSA2, TPRKB, DCAF1, MRPS31, PMS1, RPS21, ZNF219, PAPSS1, MNT, YME1L1, CREBL2, HMGXB4, ABCA17P,
CNOT6, NCAPG2, COX20, SUMF2, FBXL19-AS1, RACGAP1, VPS72, NOP14, GUSBP1, EIF3E, VPS11, VPS13C, ALG10, ASAH1, CDK5RAP3, RPL7L1, BUD31, ENOSF1, THSD1P1, NUP54, CCDC77, TMEM150A, TOX, RWDD3, PSMD12,
USE1, SCAF11, HCG11, PPP4R3A, PTPN22, FRG1, VRK2, ZNF675, SECISBP2L, USP1, CCDC7, LYSMD1, CNPY3, AQR, SPTY2D1, GSK3A, IER2, SEC22B, ZNF408, NUP85, DGUOK, ZNF419, CEP170, XRCC1, DNAJC25-GNG10,
COQ4, BMS1, RAD51AP1, BACH2, CHP1, CATSPERD, DNAJA3, ZNF664, RNF10, STXBP3, RBM15B, RPLP2, PASK, CMPK2, SRRM2, RFFL, UBR7, BCL9, MRPL16, EIF3H, SPECC1L, SCAMP1, FBXO45, SMARCA2, ULK4,
POP4, ZKSCAN5, RABL3, DCAF5, ARHGDIA, SCFD1, FOSB, TRIM4, GPATCH2, AFG3L2, CCDC25, RGPD5, RAD54L, TP53, DUSP11, TRUB2, RPL32, NAA16, MCM3, SPAG4, IGHMBP2, CASP3, COPB1, TMEM106C, ABI1,
ZER1, DCDC1, NFE2L1, TSFM, GFM1, SLC30A5, ZNF414, CCNL1, MRPL19, MRPL48, ATP5MF, RBM45, WWP1, HIRA, PRPF6, PEX12, SRSF7, UBA52, MYO9B, ATP6V1C1, RUVBL2, CILK1, PLEK2, GOLGA5, NECAP2,
UTP3, RELT, GIN1, PRPF8, ZNF426, CASC3, ERAL1, SNORD42B, PTPA, JMJD4, NDUFB1, NOL10, AP4M1, RPS9, LINS1, C1QBP, TMX1, TM9SF1, CDK7, SLC39A3, MEF2D, OCIAD2, SLC35A5, SNHG7, CLN5,
NR4A1, ZBTB25, NDUFB7, PARP11, NEK10, IPO13, LY9, TSLIG3C, RRS1, FARSB, TCP1, H2BC5, CBLL1, TNFSF8, KHSRP, CCDC86, EIF2S1, COQ10B, BLZF1, SPAG16, ZMAT5, PRORP, OS9, NUP58, RBM6,
EEF1B2, SEC13, PEX26, HELZ, SLC7A6OS, IVNS1ABP, MAPKAPK5, RAB29, EAPP, LOH12CR2, CHIC2, CRLF3, STAP1, HCFC1, MOAP1, EIF4A2, IMP4, VAMP1, MKKS, PARP2, DYRK1B, ZCWPW1, SFI1, FCHO1, N4BP2,
HAVCR2, ATP6V1G1, CCT7, NCKIPSD, KPNA5, APBB3, IRF9, TMEM167B, H2BC14, CPPED1, ELP2, EEPD1, CHD6, MCOLN1, H4C2, TMEM14B, TMEM208, BRPF3, EED, FAM168A, MTF2, ICOS, NCAPD2, SAMM50, RABEPK,
RNF41, FYRD1, KBTBD4, GTF2B, ZNF461, IMPDH2, TTLL4, TRNT1, BLCAP, BCLAF1, NUFIP2, ZNF773, CTU2, ZNF837, ZNF227, ADK, PDLIM5, RPL10, SRRD, GPN1, ECD, DYNC2I1, GOLM2, CFDP1, DDX18,
CBR4, YIPF4, WDR48, ZNF394, TP53BP1, MGAT2, SLX1A, EMC3, CEP63, SPHK2, POLR2C, MTHFS, STRADA, TRIM39, EPM2AIP1, TRIP11, GOLGB1, ZNF805, PMPCB, CDON, TMBIM1, NDUFB6, TIPIN, ZNF518B, MAP9,
FRS3, MED4, ABCF2, FEM1B, SLC3A2, TMUB2, OXCT1, ZNF484, PSME3, WDR33, NAA80, TBC1D20, RALBP1, SMARCAD1, PISD, RABGGTB, AMD1, CYC1, KAT5, SLC25A51, PTPN4, CDK5RAP1, DOHH, MIB2, CWF19L2,
RRP8, KDM3A, RANBP2, SNU13, RAB1B, SNORD54, KDM4A, EIPR1, CEP350, ZNF548, GTPBP10, ANKRA2, MRPL3, RFX3, EMG1, TACO1, PARK7, CD320, BRF2, ALAD, CDC37L1, JPT1, NIPBL, HAX1, RFXANK,
TTC4, GEMIN4, HLA-DMB, CDC5L, CCNC, INTS4, SRSF6, JPX, SNHG9
